Fanconi anemia complementation group S
Mus musculus, Alliance of Genome Resources disease annotations

A Fanconi anemia characterized by developmental delay apparent from infancy, short stature, microcephaly, and coarse dysmorphic features that has material basis in compound heterozygous or homozygous mutation in the BRCA1 gene on chromosome 17q21.

Identifier: DOID:0060979
Synonyms: FANCS
Parent terms: is a autosomal recessive disease; is a Fanconi anemia
Evidence codes: IEA electronic annotation

Associated genes (1):
- Brca1 (breast cancer 1, early onset): implicated via orthology, IEA based on BRCA1 (Hsa)
